SNHG11
Homo sapiens, miEAA, NPInter mature

microRNAs (13):
hsa-miR-765, hsa-miR-224-3p, hsa-miR-670-5p, hsa-miR-624-3p, hsa-miR-188-3p, hsa-miR-1914-3p, hsa-miR-634, hsa-miR-324-3p, hsa-miR-135b-5p, hsa-miR-514b-3p, hsa-miR-106a-3p, hsa-miR-562, hsa-miR-1913
